acyloxyacyl hydrolase activity
Xenopus tropicalis, Gene Ontology annotations

Catalysis of the reaction: 3-(acyloxy)acyl group of bacterial toxin = 3-hydroxyacyl group of bacterial toxin + a fatty acid.

Identifier: GO:0050528
Parent terms: is a carboxylic ester hydrolase activity
Aspect: molecular function
Evidence codes: IBA biological aspect of ancestor; IEA electronic annotation

Genes annotated directly (1):
- aoah (acyloxyacyl hydrolase): enables, IEA; IBA
